# neuroblast

Organism: Danio rerio
Source: ZFIN single-gene phenotypes, by affected structure or process
Aspect: zebrafish anatomy

Genes whose perturbation gives this phenotype (5):
- racgap1 (Rac GTPase activating protein 1): (decreased amount) racgap1<ta52a/ta52a> ZDB-PUB-160625-7; (decreased distribution) racgap1<ta52a/ta52a> ZDB-PUB-160625-7
- akt1 (AKT serine/threonine kinase 1): (decreased amount) TU + MO1-akt1 ZDB-PUB-130201-5; (decreased amount) TU + MO2-akt1 ZDB-PUB-130201-5
- dtx1 (deltex E3 ubiquitin ligase 1): (decreased amount) TU + MO1-dtx1 ZDB-PUB-151231-7
- prkci (protein kinase C, iota): (nucleus position) prkci<m567/m567>; knu3Tg ZDB-PUB-070924-5
- mib1 (MIB E3 ubiquitin protein ligase 1): (increased amount) mib1<tfi91/tfi91> ZDB-PUB-151101-5; (increased amount) mib1<ta52b/ta52b> ZDB-PUB-151101-5

Further genes annotated to more specific terms (23):
kif11, notch3, fbxw7, eif2b5, uhi, tcf7l1b, vrk1, mfge8a, hmx3a, scn1lab, mak16, lamb1a, pou5f3, foxi1, pes1, gnl3, hepacama, zdhhc15b, ppp1r12a, eftud2, slco1c1, clec16a, hey1

Identifier: ZFA:0009011
Synonyms: neuroblasts
Parent terms: is a neuronal stem cell
Child terms with annotated genes: neuroblast (sensu Vertebrata) (23)
